Organism: Danio rerio
Source: ZFIN single-gene phenotypes, by affected structure or process
Aspect: biological process

Genes whose perturbation gives this phenotype (1):
- synj1 (synaptojanin 1): (disrupted) synj1<tQ296X/tQ296X> ZDB-PUB-210216-10

Phenotype: proprioception involved in equilibrioception
The series of events contributing to equilibrioception by which an organism senses the position, location, orientation, and movement of the body and its parts. Proprioception plays an important role in the ability of an organism to perceive its orientation with respect to gravity.
Identifier: GO:0051355
Synonyms: equilibrioception by proprioception; perception of orientation with respect to gravity by proprioception
Parent terms: is a proprioception; part of equilibrioception
